mitochondrion transport along microtubule
Rattus norvegicus, Gene Ontology annotations

The directed movement of a mitochondrion along a microtubule, mediated by motor proteins.

Identifier: GO:0047497
Synonyms: mitochondrial migration along microtubule; mitochondrial transport along microtubule
Parent terms: is a establishment of mitochondrion localization, microtubule-mediated; is a organelle transport along microtubule
Child terms with annotated genes: axonal transport of mitochondrion (22); dendritic transport of mitochondrion (2)
Aspect: biological process
Evidence codes: IBA biological aspect of ancestor; ISO sequence orthology; ISS sequence or structural similarity

Genes annotated directly (5):
- Kif1b (kinesin family member 1B): acts upstream of or within, ISO | involved in, ISS; ISO
- Kifbp (kinesin family binding protein): involved in, ISS; ISO
- Rhot1 (ras homolog family member T1): involved in, ISO
- Rhot2 (ras homolog family member T2): involved in, ISS; IBA; ISO
- Rnf135 (ring finger protein 135): involved in, ISO

Genes annotated directly: acts upstream of or within, ISO (4):
- Kif5b (kinesin family member 5B)
- Map1b (microtubule-associated protein 1B)
- Mapt (microtubule-associated protein tau)
- Ubb (ubiquitin B)

Further genes annotated to more specific terms (23):
- Actr10 (actin related protein 10)
- Agbl4 (AGBL carboxypeptidase 4)
- Agtpbp1 (ATP/GTP binding carboxypeptidase 1)
- Armc10 (armadillo repeat containing 10)
- Armcx1 (armadillo repeat containing, X-linked 1)
- Armcx2 (armadillo repeat containing, X-linked 2)
- Armcx3 (armadillo repeat containing, X-linked 3)
- Armcx6 (armadillo repeat containing, X-linked 6)
- Hdac6 (histone deacetylase 6)
- Hif1a (hypoxia inducible factor 1 subunit alpha)
- Hsbp1 (heat shock factor binding protein 1)
- Kif5a (kinesin family member 5A)
- Kifc2 (kinesin family member C2)
- Map6 (microtubule-associated protein 6)
- Mgarp (mitochondria-localized glutamic acid-rich protein)
- Nefh (neurofilament heavy chain)
- Nefl (neurofilament light chain)
- Spast (spastin)
- Sybu (syntabulin)
- Trak1 (trafficking kinesin protein 1)
- Trak2 (trafficking kinesin protein 2)
- Uchl1 (ubiquitin C-terminal hydrolase L1)
- Wasf1 (WASP family member 1)
